Prp19 complex
Aspergillus nidulans FGSC A4, Gene Ontology annotations

A protein complex consisting of Prp19 and associated proteins that is involved in the transition from the precatalytic spliceosome to the activated form that catalyzes step 1 of splicing, and which remains associated with the spliceosome through the second catalytic step. It is widely conserved, found in both yeast and mammals, though the exact composition varies. In S. cerevisiae, it contains Prp19p, Ntc20p, Snt309p, Isy1p, Syf2p, Cwc2p, Prp46p, Clf1p, Cef1p, and Syf1p.

Identifier: GO:0000974
Parent terms: is a protein-containing complex
Aspect: cellular component
Evidence codes: IBA biological aspect of ancestor; IEA electronic annotation; ISS sequence or structural similarity

Genes annotated directly (4):
- syf1: part of, IBA
- cwc2 (protein cwc2): part of, IBA; IEA; ISS
- ANIA_09119 (beta-catenin-like protein 1): part of, IBA
- ANIA_04244 (pre-mRNA-splicing factor SPF27 family protein): part of, IBA

Genes annotated directly: part of, IEA (9):
ANIA_01802, ANIA_02007, ANIA_03937, ANIA_04721, ANIA_05535, ANIA_08001, ANIA_08857, ANIA_10966, prp8

Genes annotated directly: part of, IBA; IEA (7):
ANIA_06906 cef1 clf1 isy1 prp46 slt11 syf2
